Gene set: MP_ABSENT_TROPHOBLAST_GIANT_CELLS
Species: Mus musculus
Database: MSigDB 2026.2.Mm, Mammalian Phenotype Ontology
Description: missing cells of the extraembryonic cell layer that contribute to the placenta
Exact source: MP:0001714

Members (17):
Birc5, Brca1, Cdx2, Dnm1l, Eny2, Eomes, Exosc2, Fzr1, Naa10, Nup93, Osbp, Pdcd7, Rybp, Sall4, Senp2, Tead4, Vps4b
